# Heroin Smoking

Organism: Homo sapiens
Source: Enrichr library DisGeNET
Set type: genes associated with a disease
Resource: https://www.disgenet.org

Genes (9):
ADIPOQ BDNF DRD2 GABRA2 LEP NGF OPRM1 POMC RETN
